non-syndromic X-linked intellectual disability 96
Rattus norvegicus, Rat Genome Database disease ontology annotations

A non-syndromic X-linked intellectual disability characterized by mild to moderate intellectual disability that has material basis in hemizygous mutation in SYP on chromosome Xp11.23.

Identifier: DOID:0112035
Synonyms: INTELLECTUAL DISABILITY, X-LINKED 96; MRX96; XLID96; X-linked intellectual developmental disorder 96; X-linked mental retardation 96
Parent terms: is a non-syndromic X-linked intellectual disability; is a X-linked recessive disease
Evidence codes: ISO sequence orthology

Genes annotated directly (1):
- Syp (synaptophysin): ISO from OMIM; ISO from ClinVar PMID:25741868
